# PMC7664196 F2

Organism: Homo sapiens
Source: Enrichr library PFOCR Pathways 2023
Set type: genes read from a pathway figure of a published paper
Resource: https://pfocr.wikipathways.org/

Genes (12):
APAF1 BAP1 BCL2 BID FADD FAS FBXL2 MCL1 MCU PML PTEN XIAP

Study: PMC7664196
